Organism: Homo sapiens
Source: DSigDB
Evidence: approved drug, PubChem bioassay activity

Targets (5):
- AR (androgen receptor): Potency 0.0944 uM; Ratio Potency (uM) 0.364749 uM
- NFE2L2 (NFE2 like bZIP transcription factor 2): Potency 10.5901 uM; Ratio Potency (uM) 10.5901 uM
- ESR1 (estrogen receptor 1): Potency 4.2163 uM; Potency 7.5624 uM; Ratio Potency (uM) 24.8257 uM
- NR3C1 (nuclear receptor subfamily 3 group C member 1): Potency 0.0756 uM; Ratio Potency (uM) 0.0816571 uM
- PPARG (peroxisome proliferator activated receptor gamma)

Compound: Loteprednol etabonate
